Reduced circulating interleukin 21 concentration
Homo sapiens, Human Phenotype Ontology gene annotations

An abnormally decreased concentration of interleukin 21 in the blood circulation.

Identifier: HP:0034165
Parent terms: is a Abnormal circulating interleukin 21 concentration

Genes with this phenotype in their diseases (1):
- CARD10 (caspase recruitment domain family member 10): immunodeficiency 89 and autoimmunity (OMIM:619632, 1/2)
